Gene list: Breast cancer
Species: Homo sapiens
Database: Enrichr library PheWeb 2019
Set type: genes mapped to variants associated with a trait
Resource: http://pheweb.sph.umich.edu/

Genes (22):
AC007557.1 ARR3 CCDC60 CCND1 DMD EFNA5 FGFR2 GRHL1 GRM7 HSD17B2 MCPH1 NAT2 NDN NRXN1 P2RY4 PID1 PIK3C3 PKNOX2 SLC6A11 SMOX SOSTDC1 TOX3
